Relations of Homo sapiens IFNA2 in curated interaction databases, through Pathway Commons

IFNA2 interacts with IFIT3 (IntAct/BioGRID) [PMID 26186194, 28514442, 33961781]; IFNA4 (IntAct/BioGRID) [PMID 28514442, 33961781]; IFNA5 (IntAct/BioGRID) [PMID 26186194, 28514442, 33961781]; IFNAR1 (IntAct/DIP/HPRD) [PMID 1834641, 7592797, 9334213, 21854986]; IFNAR2 (IntAct/DIP/BioGRID/HPRD) [PMID 10339405, 10395669, 10984492, 21854986]; ISG15 (IntAct/BioGRID) [PMID 26186194, 28514442, 33961781]; PGLYRP1 (IntAct/BioGRID) [PMID 26186194, 28514442, 33961781]; PLEC (IntAct/BioGRID) [PMID 30021884]; SPIB (IntAct) [PMID 33179750]; SPIC (IntAct) [PMID 33179750]; TIMMDC1 (IntAct/BioGRID) [PMID 32296183]; UBR3 (IntAct/BioGRID) [PMID 28514442]; ZER1 (BioGRID) [PMID 26186194, 33961781].
IFNA2 is in a complex with IFNAR1 (IntAct/CORUM) [PMID 12040185, 14681455, 15561601, 21854986, 23046138, 30936491]; IFNAR2 (IntAct/CORUM) [PMID 12040185, 14681455, 15561601, 21854986, 23046138, 30936491]; JAK1 (IntAct) [PMID 12040185, 14681455, 15561601, 23046138, 30936491]; TYK2 (IntAct) [PMID 12040185, 14681455, 15561601, 23046138, 30936491].